# decreased cell population proliferation in somite

Organism: Xenopus laevis
Source: Xenbase phenotype annotations

A decreased occurrence of cell population proliferation in somite.

Genes whose perturbation gives this phenotype (2):
- lbx1.L (ladybird homeobox 1 L homeolog): morpholino injection PMID:16339190
- lbx1.S (ladybird homeobox 1 S homeolog): morpholino injection PMID:16339190

Identifier: XPO:0138214
